# regulation of transforming growth factor beta receptor signaling pathway (GO:0017015)

Organism: Caenorhabditis elegans
Source: WormEnrichr library GO Biological Process GeneRIF
Set type: genes linked to the term through PubMed papers that mention both

Genes (21):
cmk-1 crim-1 csr-1 daf-12 daf-16 daf-28 daf-4 daf-5 daf-7 dbl-1 exp-1 fsn-1 hpl-2 lon-2 mut-16 nhr-69 sma-10 sma-6 unc-129 unc-40 unc-5
